folate polyglutamylation
Mus musculus, MouseCyc, ConsensusPathDB

Genes (5):
Mthfd1l, Mthfd1, Fpgs, Shmt1, Shmt2
